Phenotype: increased histone H3-K9 acetylation at telomere during vegetative growth
Species: Schizosaccharomyces pombe
Database: PomBase single-locus phenotype annotations
Description: A cellular process phenotype observed in the vegetative growth phase of the life cycle in which acetylation of lysine at position 9 of histone H3 in telomeric regions occurs to a greater extent than normal.
Identifier: FYPO:0002819
Synonyms: increased histone H3-K9 acetylation at telomeric region during vegetative growth; increased histone H3K9 acetylation at telomere during vegetative growth; increased telomeric histone H3K9 acetylation during vegetative growth
Parent terms: is a increased histone H3-K9 acetylation during vegetative growth

Genes whose perturbation gives this phenotype (1):
- sir2 (histone deacetylase, Sirtuin family, NAD-dependent Sir2): sir2-N247A (amino_acid_mutation, Not assayed or wild type, Co-immunoprecipitation experiment) PMID:23771057; sir2delta (deletion, Chromatin immunoprecipitation experiment) PMID:23771057
